GO term: positive regulation of cytosolic calcium ion concentration involved in egg activation
Species: Canis lupus familiaris
Database: Gene Ontology annotations
Description: The process that increases the concentration of calcium ions in the cytosol after fertilization or the physiological activation of an egg.
Identifier: GO:0060470
Synonyms: elevation of cytosolic calcium ion concentration involved in egg activation
Parent terms: is a positive regulation of cytosolic calcium ion concentration; part of egg activation
Aspect: biological process
Evidence codes: IEA electronic annotation

Genes annotated directly (1):
- PLCZ1 (phospholipase C zeta 1): involved in, IEA
